cellular macromolecule biosynthetic process
Homo sapiens, miEAA, miRPathDB GO Biological process mature

microRNAs (251):
hsa-miR-155-5p, hsa-miR-215-5p, hsa-miR-339-3p, hsa-miR-10a-3p, hsa-miR-183-5p, hsa-miR-221-3p, hsa-miR-2110, hsa-miR-141-3p, hsa-miR-200a-5p, hsa-miR-331-3p, hsa-miR-423-5p, hsa-miR-6885-5p, hsa-miR-103a-3p, hsa-miR-519c-3p, hsa-miR-454-3p, hsa-miR-1180-3p, hsa-miR-18a-5p, hsa-miR-20b-5p, hsa-miR-98-5p, hsa-miR-1185-2-3p, hsa-miR-320c, hsa-miR-29c-3p, hsa-miR-541-5p, hsa-let-7e-5p, hsa-miR-218-5p,
hsa-miR-106a-5p, hsa-miR-3153, hsa-miR-3925-3p, hsa-miR-320b, hsa-miR-638, hsa-miR-429, hsa-miR-342-3p, hsa-miR-6887-5p, hsa-miR-16-5p, hsa-miR-34b-5p, hsa-miR-329-5p, hsa-miR-185-5p, hsa-miR-4302, hsa-miR-8076, hsa-miR-99a-5p, hsa-miR-34a-5p, hsa-miR-133b, hsa-miR-27b-3p, hsa-miR-146a-5p, hsa-let-7f-1-3p, hsa-miR-125a-5p, hsa-miR-6800-5p, hsa-miR-6739-5p, hsa-miR-503-5p, hsa-miR-300,
hsa-miR-107, hsa-miR-30b-5p, hsa-miR-367-3p, hsa-miR-449a, hsa-miR-422a, hsa-miR-32-5p, hsa-miR-204-5p, hsa-miR-206, hsa-miR-15b-5p, hsa-miR-2054, hsa-miR-507, hsa-miR-656-3p, hsa-miR-363-3p, hsa-miR-5571-5p, hsa-miR-134-5p, hsa-miR-196a-5p, hsa-miR-6733-5p, hsa-miR-192-5p, hsa-miR-494-3p, hsa-miR-200b-5p, hsa-miR-378a-3p, hsa-miR-4761-3p, hsa-miR-1246, hsa-miR-1255a, hsa-miR-92a-3p,
hsa-miR-486-3p, hsa-miR-148a-3p, hsa-miR-615-3p, hsa-let-7a-5p, hsa-miR-935, hsa-miR-9-5p, hsa-miR-144-5p, hsa-miR-144-3p, hsa-miR-4465, hsa-miR-548c-3p, hsa-miR-6763-5p, hsa-miR-130a-3p, hsa-miR-4305, hsa-miR-29a-3p, hsa-miR-30d-5p, hsa-miR-200b-3p, hsa-miR-1181, hsa-miR-6512-5p, hsa-miR-497-5p, hsa-miR-3150a-3p, hsa-miR-181c-5p, hsa-miR-9-3p, hsa-miR-3175, hsa-miR-128-3p, hsa-miR-450b-5p,
hsa-miR-34c-5p, hsa-miR-1296-5p, hsa-miR-1297, hsa-miR-6777-5p, hsa-miR-3692-3p, hsa-miR-200c-3p, hsa-miR-30a-5p, hsa-miR-190a-3p, hsa-miR-140-5p, hsa-miR-98-3p, hsa-miR-452-5p, hsa-miR-181a-5p, hsa-miR-4325, hsa-miR-95-5p, hsa-miR-376b-3p, hsa-miR-5692a, hsa-miR-100-5p, hsa-miR-196b-5p, hsa-miR-4678, hsa-miR-191-5p, hsa-miR-138-5p, hsa-let-7b-3p, hsa-miR-518c-3p, hsa-miR-557, hsa-miR-200c-5p,
hsa-let-7c-5p, hsa-miR-224-5p, hsa-miR-34a-3p, hsa-miR-607, hsa-miR-181d-5p, hsa-miR-889-3p, hsa-miR-17-3p, hsa-miR-92b-3p, hsa-miR-212-3p, hsa-miR-324-5p, hsa-let-7a-3p, hsa-miR-331-5p, hsa-miR-22-3p, hsa-miR-205-5p, hsa-miR-130b-3p, hsa-miR-200a-3p, hsa-miR-96-5p, hsa-miR-543, hsa-miR-4262, hsa-miR-126-5p, hsa-miR-27a-3p, hsa-miR-4295, hsa-miR-296-3p, hsa-let-7b-5p, hsa-miR-6826-5p,
hsa-miR-17-5p, hsa-miR-193b-3p, hsa-miR-181b-5p, hsa-miR-4763-3p, hsa-miR-4720-3p, hsa-miR-5681b, hsa-miR-495-3p, hsa-miR-19b-3p, hsa-miR-92a-2-5p, hsa-miR-182-5p, hsa-miR-424-5p, hsa-miR-519a-3p, hsa-miR-770-5p, hsa-miR-1255b-5p, hsa-miR-425-3p, hsa-miR-518d-3p, hsa-miR-943, hsa-miR-5011-5p, hsa-miR-3680-3p, hsa-miR-19a-3p, hsa-miR-199a-3p, hsa-miR-149-5p, hsa-miR-203a-3p, hsa-miR-214-3p, hsa-miR-20a-5p,
hsa-miR-92a-1-5p, hsa-miR-4762-5p, hsa-miR-6716-3p, hsa-miR-222-3p, hsa-miR-31-5p, hsa-miR-199b-5p, hsa-miR-1207-5p, hsa-miR-652-3p, hsa-miR-582-5p, hsa-miR-744-5p, hsa-miR-30e-5p, hsa-miR-33a-5p, hsa-miR-2277-5p, hsa-miR-29b-3p, hsa-miR-664a-3p, hsa-miR-202-3p, hsa-miR-10a-5p, hsa-miR-484, hsa-miR-1257, hsa-miR-23b-3p, hsa-miR-505-3p, hsa-miR-21-5p, hsa-miR-24-3p, hsa-miR-26a-5p, hsa-miR-106b-5p,
hsa-miR-548at-5p, hsa-miR-7159-5p, hsa-miR-506-3p, hsa-miR-423-3p, hsa-let-7c-3p, hsa-miR-15a-5p, hsa-miR-1185-1-3p, hsa-miR-3666, hsa-miR-5688, hsa-miR-4693-5p, hsa-miR-7-1-3p, hsa-miR-4666a-3p, hsa-miR-199a-5p, hsa-miR-1229-3p, hsa-miR-6889-5p, hsa-miR-145-5p, hsa-miR-125b-5p, hsa-miR-223-3p, hsa-miR-133a-5p, hsa-miR-505-5p, hsa-miR-625-3p, hsa-miR-135a-5p, hsa-miR-328-5p, hsa-miR-548e-5p, hsa-miR-195-5p,
hsa-miR-6838-5p, hsa-miR-186-5p, hsa-miR-184, hsa-miR-126-3p, hsa-miR-143-3p, hsa-miR-93-5p, hsa-let-7f-2-3p, hsa-miR-25-3p, hsa-miR-877-3p, hsa-miR-766-3p, hsa-miR-4712-5p, hsa-miR-301a-3p, hsa-miR-1277-5p, hsa-miR-30c-5p, hsa-miR-198, hsa-miR-10b-5p, hsa-miR-101-3p, hsa-miR-425-5p, hsa-miR-23a-3p, hsa-miR-410-3p, hsa-miR-301b-3p, hsa-miR-892b, hsa-miR-877-5p, hsa-miR-5681a, hsa-miR-301a-5p,
hsa-miR-381-3p
